Transcription factor: NFYA (nuclear transcription factor Y subunit alpha)
Species: Homo sapiens
Database: ChEA3 tissue library, urinary
Content: genes co-expressed with the factor in samples of this tissue

Co-expressed genes (299):
RBM12, CNOT1, TNKS2, SYNCRIP, PAPOLA, EIF4G2, RFX7, UBP1, ZFP62, PRDM10, MED1, OCRL, QSER1, TRRAP, CNOT6, ZNF317, ADNP, KDM5B, PSME4, RBAK, KDM3B, CAPRIN1, TTI1, KCTD20, DHX8,
PDS5A, ZBTB34, LATS1, SRPK1, ZNF41, RALGAPB, RIMOC1, ACACA, AP3M1, ZBED4, TET3, MED12, NUP98, ZBTB33, NUFIP2, SIN3A, MAPK14, MED14, VIRMA, MBTD1, CDK12, ZNF507, APAF1, PLEKHA8, FAM20B,
SCAF8, ZNF107, INTS8, GNA13, BRWD3, EP400, KPNA1, MTMR1, EP300, ZBTB26, EIF4G3, R3HCC1L, ZNF749, HTT, CILK1, PABIR2, PBRM1, BAZ2A, ZBTB39, TRIM32, KDM6A, RCOR1, PIK3R4, PHF8, YLPM1,
ZNF318, WDR82, CUL4B, ZNF398, DCTN4, TOP2B, DROSHA, HEATR6, KIAA0753, SP1, ZNF134, MED23, TNKS, HUWE1, NUP50, DHX15, CH17-258A22.4, ZKSCAN8, IPO8, PRPF8, SENP1, GPATCH8, KIF2A, NF1, STK35,
E2F8, FAR1, CTD-2561J22.2, GTF2I, ZNF202, CRKL, ADAR, BTRC, ZNF443, PREP, TP53BP1, NFXL1, EXOC4, CSNK2A2, TAB2, NCBP1, CHD8, SNRNP200, TAF4, DCAF1, PPP4R3A, MIOS, BLTP2, ZNF304, XPO5,
CCNJ, RBFOX2, RC3H2, WAPL, SMARCC1, GGA3, ASB7, ZNF217, PUM2, FBXO41, NCOA6, LIG3, MORC2, EXOC2, NPEPPS, ZNF138, SPRED2, ENTPD7, ZNF436, DUSP16, PLAGL2, MIS18BP1, UBE4A, JADE3, SEC16A,
NAA50, LYPD6, ELOVL6, UBR5, FBXO30, UBE4B, UBAP2L, UBQLN2, DDI2, PRRC1, METAP1, RNF111, ZC3H11A, PPP3R1, CKAP5, NUP160, IREB2, ZNF551, ERCC6L, DDX42, TANC2, RBM27, ARL5B, ZMYM2, POGK,
IKZF5, ZNF146, MAML1, AFF4, NSD1, ARID2, ZSCAN29, ZNF180, GTF2A1, ZNF92, DIDO1, CTPS2, SLC38A1, SLC38A2, UBE3C, IPO7, TRERF1, SOS1, FEM1B, UTP20, ZNF561, ZNF592, ZNF776, ATF7IP, C18orf54,
ZSCAN9, EXOC5, ATP2A2, PRKD3, CBL, MTMR4, TFCP2, TTLL4, TASOR, FBXO38, GSK3B, PRR14L, AGO4, POLR1B, GTF3C4, NFRKB, ADAM10, KHNYN, PAK2, AREL1, MAP4K5, INPP4A, NCOA3, POLR1A, TRMT5,
TMEM181, CHAMP1, KDM3A, HNRNPA2B1, DNM1L, PRRC2B, MSL1, KPNA4, TOPBP1, SIX4, NSF, RAD21, POLR2B, STK38, PABPC1, C6orf62, SEC24B, ANKS1A, BMI1, GPD2, TRIM27, TAF2, MAP3K7, GXYLT1, STT3B,
ARFGEF3, PURB, SEC23IP, ZDHHC20, ARCN1, TATDN2P2, PHF10, CRNKL1, GCN1, ANAPC1, RBM12B, VPS35, TOP2A, TBX3, ANKRD17, BRAF, HELZ, ZNF510, AQR, CUL1, DDX3X, NAT10, SPIN3, CBFB, DESI2,
FIG4, NIPBL, TRIM62, XPO4, NUDT21, DICER1, ERI2, GALNT1, MARCKS, SPEN, AHCTF1, AZIN1, XRN2, BTBD3, SF3B1, OGT, CNOT8, CAD, ELAPOR2, ZBTB6, SIRT1, INTS7, PTBP3, SMARCAD1
